Disease: retinitis pigmentosa 95
Species: Caenorhabditis elegans
Database: Alliance of Genome Resources disease annotations
Description: A retinitis pigmentosa characterized by pale optic discs, attenuation of retinal vessels, and atrophy of the retinal pigment epithelium with bone-spicule pigmentation that has material basis in homozygous or compound heterozygous mutation in the RAX2 gene on chromosome 19p13.
Identifier: DOID:0061112
Synonyms: RP95
Parent terms: is a autosomal recessive disease; is a retinitis pigmentosa
Evidence codes: IEA electronic annotation

Associated genes (1):
- ceh-8 (Homeobox domain-containing protein;Homeobox protein ceh-8): implicated via orthology, IEA based on RAX2 (Hsa)
